Organism: Dictyostelium discoideum
Source: Gene Ontology annotations
Aspect: molecular function
Evidence codes: IDA direct assay

Genes annotated directly (1):
- grlL (G-protein-coupled receptor family 3 protein 11): enables, IDA PMID:26906738

GO term: G protein-coupled folate receptor activity
Combining with folate and transmitting the signal from one side of the membrane to the other by activating an associated G-protein, initiating a change in cell activity.
Identifier: GO:0106063
Synonyms: G-protein coupled folate receptor activity; G-protein coupled folic acid receptor activity
Parent terms: is a G protein-coupled receptor activity
